Organism: Rattus norvegicus
Source: Gene Ontology annotations
Aspect: biological process
Evidence codes: ISO sequence orthology; ISS sequence or structural similarity

Genes annotated directly (2):
- Aldh1a3 (aldehyde dehydrogenase 1 family, member A3): acts upstream of or within, ISO | involved in, ISO
- Nes (nestin): involved in, ISS

Genes annotated directly: acts upstream of or within, ISO (13):
Ift54 Rara Rdh10 Ift140 Pitx2 Fzd5 Rarg Fgf10 Tulp3 Ppp1r13l Aldh1a2 Cdk20 Wdr19

Further genes annotated to more specific terms (26):
- Aldh1a1 (aldehyde dehydrogenase 1 family, member A1)
- Ihh (Indian hedgehog signaling molecule)
- Cited2 (Cbp/p300 interacting transactivator with ED-rich tail 2)
- Prox1 (prospero homeobox 1)
- Phactr4 (phosphatase and actin regulator 4)
- Sp1 (Sp1 transcription factor)
- Pax6 (paired box 6)
- Lrp6 (LDL receptor related protein 6)
- Hipk1 (homeodomain interacting protein kinase 1)
- Six3 (SIX homeobox 3)
- Arid1a (AT-rich interaction domain 1A)
- Tbx2 (T-box transcription factor 2)
- Pax2 (paired box 2)
- Cryaa (crystallin, alpha A)
- Twist1 (twist family bHLH transcription factor 1)
- Th (tyrosine hydroxylase)
- Stra6 (signaling receptor and transporter of retinol STRA6)
- Bmp7 (bone morphogenetic protein 7)
- Tfap2a (transcription factor AP-2 alpha)
- Frs2 (fibroblast growth factor receptor substrate 2)
- Sox11 (SRY-box transcription factor 11)
- Zeb1 (zinc finger E-box binding homeobox 1)
- Kdm2b (lysine demethylase 2B)
- Hipk2 (homeodomain interacting protein kinase 2)
- Sp3 (Sp3 transcription factor)
- Foxf2 (forkhead box F2)

GO term: embryonic camera-type eye development
The process occurring during the embryonic phase whose specific outcome is the progression of the eye over time, from its formation to the mature structure.
Identifier: GO:0031076
Synonyms: embryonic eye development
Parent terms: is a camera-type eye development; is a embryonic organ development
Child terms with annotated genes: embryonic camera-type eye morphogenesis (28)
